46,XX sex reversal 2
Homo sapiens, Alliance of Genome Resources disease annotations

A 46,XX sex reversal that has material basis in heterozygous duplication or triplication of a 68-kb regulatory region -584 to -516 kb upstream of the SOX9 gene on chromosome 17q24.

Identifier: DOID:0111763
Synonyms: chromosome 17q24 duplication syndrome; SRXX2
Parent terms: is a autosomal dominant disease; is a 46,XX sex reversal; is a 46 XX gonadal dysgenesis
Evidence codes: IAGP association of genotype and phenotype

Associated genes (1):
- SOX9 (SRY-box transcription factor 9): implicated, IAGP
